inositol-1,4,5-trisphosphate 3-kinase activity (GO:0008440)
Mus musculus, miEAA, GO Annotations indirect mature

microRNAs (1):
mmu-miR-340-5p
